# regulation of secretion by cell

Organism: Sus scrofa
Source: Gene Ontology annotations
Aspect: biological process
Evidence codes: IEA electronic annotation

Any process that modulates the frequency, rate or extent of secretion by cell.

Genes annotated directly: involved in, IEA (4):
- P2RX7 (purinergic receptor P2X 7)
- RAPGEF4 (Rap guanine nucleotide exchange factor 4)
- DRD2 (dopamine receptor D2)
- PRKN (parkin RBR E3 ubiquitin protein ligase)

Further genes annotated to more specific terms (271):
AACS, ABCA12, ABCC8, ABCG1, ADAM9, ADCY5, ADCY8, ADCYAP1, ADRA2A, ADRA2C, ADTRP, ALDOA, ALOX5, ANG, ANXA1, AP1G1, APBB3, APOE, ARF6, ARRB1, ATP13A2, ATP9A, BAIAP3, BGLAP, BLK,
BMP2, BRSK2, C1QTNF1, C1QTNF3, C2CD2L, CACNA1C, CACNA1F, CACNA1G, CACNA1I, CACNA2D1, CACNG4, CAPN10, CARTPT, CBARP, CCKAR, CCL5, CCN3, CCR2, CD177, CD2AP, CD84, CELA2, CHD7, CHGA, CHMP2A,
CPLX1, CRH, CRHBP, CRHR1, CRY1, CRY2, CSPG5, DNAJC1, DOC2A, DOC2B, DOC2G, DRD3, DRD4, DTNBP1, DVL1, EDN1, EFNA5, ERP29, EXPH5, F1RTW1, F2R, F2RL1, FBXO45, FERRY3, FES,
FGD4, FGG, FGR, FOXO1, FRMD4A, G6PC2, GAL, GALR1, GCG, GGCX, GHRL, GIP, GJA1, GNAQ, GOLPH3L, GPER1, GPR151, GPR158, GRP, HADH, HAP1, HCRT, HFE, HMGCR, HNF4A,
HTR1A, HTR1B, HTR2C, HYAL3, IER3IP1, IFNG, IL1A, IL1B, IL1RAPL1, IL6, INHA, INHBA, INHBB, INS, IRS1, IRS2, ISL1, ITGB2, KCNB1, KCNJ11, KCNK9, KRT20, LAMP1, LEP, LGI3,
LOC100625711, LRRC8A, LRRK2, MC5R, MCTP1, MCTP2, MCU, MICAL1, MIF, MLXIPL, MTNR1B, MYO18A, NEUROD1, NKX3-1, NLGN1, NMB, NNAT, NOS2, NOTCH1, NPVF, NPY, NR1D1, NR1H3, NR1H4, OPRM1,
OR51E2, P3H1, PASK, PDX1, PIM3, PLA2G10, PLA2G3, PLA2G6, PNKD, POFUT3, POFUT4, PPARG, PPIA, PPID, PPP3CB, PREPL, PRKCG, PTPN23, RAB11FIP3, RAB15, RAB21, RAB27A, RAB27B, RAB2B, RAB33B,
RAB37, RAB3A, RAB3D, RAB5A, RAB9A, RALA, RAP1A, RBP4, RFX3, RFX6, RHBDF1, RHBDF2, RIC1, RIMS1, RIMS3, RPH3A, RPH3AL, RSAD2, RUFY4, SCG5, SDC1, SEPTIN1, SEPTIN4, SEPTIN5, SERGEF,
SIRT4, SIRT6, SLC2A2, SLC8B1, SLC9B2, SNAPIN, SNCA, SNF8, SNX4, SOX11, SOX4, SPHK2, SPP1, SRI, SRRM3, SSTR2, SSTR3, SSTR5, STAM, STX4, STXBP1, STXBP3, STXBP4, SV2B, SV2C,
SYK, SYT1, SYT10, SYT11, SYT12, SYT13, SYT2, SYT3, SYT4, SYT5, SYT7, SYT8, SYT9, SYTL4, TCF7L2, TFAP2B, TFR2, TGFB1, TGFB2, TGFB3, TLR2, TLR4, TM7SF3, TMED10, TMEM181,
TNF, TNFRSF11A, TNFRSF1A, TNFRSF1B, TNFSF11, TP53, TPCN2, TREM2, TRPM5, TRPV4, TSPOAP1, UCN, UNC13D, VAMP7, VAMP8, VPS18, VPS4A, VPS4B, WNT7A, ZBED6, ZP3

Identifier: GO:1903530
Synonyms: regulation of cellular secretion
Parent terms: is a regulation of cellular process; is a regulation of secretion
Regulates: regulates secretion by cell
Child terms with annotated genes: regulation of extracellular matrix constituent secretion (7); regulation of serotonin secretion (2); regulation of exocytosis (99); regulation of prostaglandin secretion (6); regulation of hormone secretion (118); regulation of neurotransmitter secretion (33); regulation of catecholamine secretion (9); regulation of protein secretion (125); negative regulation of secretion by cell (63); positive regulation of secretion by cell (140)
